Organism: Homo sapiens
Source: TransmiR v3, ChIP-seq

Level 1: binding at a predicted promoter (331):
hsa-let-7a-3, hsa-let-7b, hsa-let-7c, hsa-mir-1-1, hsa-mir-10392, hsa-mir-10393, hsa-mir-10394, hsa-mir-10395, hsa-mir-10396b, hsa-mir-10397, hsa-mir-10398, hsa-mir-10399, hsa-mir-10400, hsa-mir-10401, hsa-mir-10522, hsa-mir-10525, hsa-mir-10a, hsa-mir-11401, hsa-mir-1181, hsa-mir-1184-1, hsa-mir-1184-2, hsa-mir-1199, hsa-mir-12114, hsa-mir-12115, hsa-mir-12116,
hsa-mir-12119, hsa-mir-12121, hsa-mir-12122, hsa-mir-12125, hsa-mir-12128, hsa-mir-12129, hsa-mir-12132, hsa-mir-12133, hsa-mir-12135, hsa-mir-12136, hsa-mir-1225, hsa-mir-1231, hsa-mir-1234, hsa-mir-124-1, hsa-mir-1243, hsa-mir-1247, hsa-mir-1249, hsa-mir-1250, hsa-mir-125b-2, hsa-mir-1267, hsa-mir-1271, hsa-mir-1288, hsa-mir-1289-1, hsa-mir-129-2, hsa-mir-1301,
hsa-mir-1302-10, hsa-mir-1302-2, hsa-mir-1302-3, hsa-mir-1302-9, hsa-mir-130b, hsa-mir-132, hsa-mir-133a-2, hsa-mir-135b, hsa-mir-138-1, hsa-mir-139, hsa-mir-146b, hsa-mir-149, hsa-mir-153-1, hsa-mir-1538, hsa-mir-15a, hsa-mir-15b, hsa-mir-16-1, hsa-mir-16-2, hsa-mir-1843, hsa-mir-185, hsa-mir-190a, hsa-mir-1910, hsa-mir-193b, hsa-mir-195, hsa-mir-1976,
hsa-mir-204, hsa-mir-21, hsa-mir-212, hsa-mir-218-1, hsa-mir-219a-1, hsa-mir-23a, hsa-mir-23b, hsa-mir-24-1, hsa-mir-24-2, hsa-mir-2467, hsa-mir-26a-1, hsa-mir-26b, hsa-mir-27a, hsa-mir-27b, hsa-mir-29b-2, hsa-mir-29c, hsa-mir-301a, hsa-mir-301b, hsa-mir-3085, hsa-mir-3133, hsa-mir-3134, hsa-mir-3143, hsa-mir-3148, hsa-mir-3150b, hsa-mir-3161,
hsa-mir-3166, hsa-mir-3174, hsa-mir-3178, hsa-mir-3180-1, hsa-mir-3180-2, hsa-mir-3180-3, hsa-mir-3180-4, hsa-mir-3180-5, hsa-mir-3184, hsa-mir-3185, hsa-mir-3188, hsa-mir-3190, hsa-mir-3191, hsa-mir-3194, hsa-mir-3198-1, hsa-mir-3199-1, hsa-mir-3202-1, hsa-mir-320b-1, hsa-mir-330, hsa-mir-335, hsa-mir-338, hsa-mir-342, hsa-mir-346, hsa-mir-34a, hsa-mir-3609,
hsa-mir-3613, hsa-mir-3616, hsa-mir-3619, hsa-mir-3622a, hsa-mir-3648-1, hsa-mir-3649, hsa-mir-3650, hsa-mir-365a, hsa-mir-3661, hsa-mir-3663, hsa-mir-3664, hsa-mir-3678, hsa-mir-3714, hsa-mir-375, hsa-mir-378h, hsa-mir-383, hsa-mir-3908, hsa-mir-3913-1, hsa-mir-3913-2, hsa-mir-3915, hsa-mir-3919, hsa-mir-3921, hsa-mir-3973, hsa-mir-3975, hsa-mir-422a,
hsa-mir-4254, hsa-mir-4256, hsa-mir-4274, hsa-mir-4301, hsa-mir-4304, hsa-mir-4320, hsa-mir-4322, hsa-mir-4428, hsa-mir-4440, hsa-mir-4441, hsa-mir-4442, hsa-mir-4446, hsa-mir-4464, hsa-mir-4473, hsa-mir-4474, hsa-mir-4477a, hsa-mir-4486, hsa-mir-4488, hsa-mir-4501, hsa-mir-4505, hsa-mir-4514, hsa-mir-4515, hsa-mir-4520-2, hsa-mir-4522, hsa-mir-4526,
hsa-mir-4530, hsa-mir-454, hsa-mir-455, hsa-mir-4635, hsa-mir-4638, hsa-mir-4660, hsa-mir-4664, hsa-mir-4669, hsa-mir-4674, hsa-mir-4678, hsa-mir-4681, hsa-mir-4683, hsa-mir-4684, hsa-mir-4688, hsa-mir-4697, hsa-mir-4706, hsa-mir-4709, hsa-mir-4712, hsa-mir-4714, hsa-mir-4726, hsa-mir-4734, hsa-mir-4737, hsa-mir-4743, hsa-mir-4746, hsa-mir-4754,
hsa-mir-4758, hsa-mir-4763, hsa-mir-4767, hsa-mir-4775, hsa-mir-4787, hsa-mir-4793, hsa-mir-4794, hsa-mir-4795, hsa-mir-4796, hsa-mir-4798, hsa-mir-4802, hsa-mir-486-1, hsa-mir-497, hsa-mir-4999, hsa-mir-5002, hsa-mir-5004, hsa-mir-505, hsa-mir-5087, hsa-mir-5093, hsa-mir-5186, hsa-mir-5188, hsa-mir-5190, hsa-mir-5192, hsa-mir-5194, hsa-mir-548ak,
hsa-mir-548aq, hsa-mir-548as, hsa-mir-548ax, hsa-mir-548f-1, hsa-mir-548f-2, hsa-mir-548f-3, hsa-mir-548f-5, hsa-mir-548j, hsa-mir-548n, hsa-mir-548s, hsa-mir-548v, hsa-mir-563, hsa-mir-564, hsa-mir-568, hsa-mir-5680, hsa-mir-5684, hsa-mir-5692c-2, hsa-mir-5693, hsa-mir-5696, hsa-mir-5699, hsa-mir-5704, hsa-mir-5708, hsa-mir-5787, hsa-mir-581, hsa-mir-582,
hsa-mir-598, hsa-mir-603, hsa-mir-604, hsa-mir-6073, hsa-mir-6077, hsa-mir-6081, hsa-mir-6083, hsa-mir-6089-1, hsa-mir-6090, hsa-mir-6129, hsa-mir-6131, hsa-mir-6165, hsa-mir-620, hsa-mir-634, hsa-mir-639, hsa-mir-6501, hsa-mir-6505, hsa-mir-6511a-1, hsa-mir-6511a-2, hsa-mir-6516, hsa-mir-6529, hsa-mir-657, hsa-mir-659, hsa-mir-661, hsa-mir-663a,
hsa-mir-670, hsa-mir-6716, hsa-mir-6720, hsa-mir-6724-1, hsa-mir-6724-2, hsa-mir-6724-3, hsa-mir-6724-4, hsa-mir-6732, hsa-mir-6754, hsa-mir-6757, hsa-mir-6760, hsa-mir-6763, hsa-mir-6765, hsa-mir-6770-1, hsa-mir-6770-2, hsa-mir-6770-3, hsa-mir-6773, hsa-mir-6775, hsa-mir-6788, hsa-mir-6794, hsa-mir-6796, hsa-mir-6813, hsa-mir-6815, hsa-mir-6821, hsa-mir-6822,
hsa-mir-6829, hsa-mir-6842, hsa-mir-6845, hsa-mir-6846, hsa-mir-6858, hsa-mir-6859-2, hsa-mir-6870, hsa-mir-6871, hsa-mir-6880, hsa-mir-6883, hsa-mir-6886, hsa-mir-7-3, hsa-mir-7112, hsa-mir-7114, hsa-mir-718, hsa-mir-7845, hsa-mir-7973-2, hsa-mir-8065, hsa-mir-8072, hsa-mir-8076, hsa-mir-8082, hsa-mir-8089, hsa-mir-9-1, hsa-mir-9-2, hsa-mir-921,
hsa-mir-938, hsa-mir-9718, hsa-mir-9851, hsa-mir-9899, hsa-mir-9903, hsa-mir-99a

Level 2: binding at a promoter supported by high-throughput data (634):
hsa-let-7a-1, hsa-let-7d, hsa-let-7e, hsa-let-7f-1, hsa-let-7f-2, hsa-let-7g, hsa-let-7i, hsa-mir-101-1, hsa-mir-101-2, hsa-mir-103a-1, hsa-mir-103a-2, hsa-mir-106b, hsa-mir-107, hsa-mir-1178, hsa-mir-1180, hsa-mir-1182, hsa-mir-1183, hsa-mir-1200, hsa-mir-1224, hsa-mir-1226, hsa-mir-1227, hsa-mir-1228, hsa-mir-1229, hsa-mir-1233-1, hsa-mir-1233-2,
hsa-mir-1236, hsa-mir-1237, hsa-mir-124-3, hsa-mir-1244-1, hsa-mir-1248, hsa-mir-1253, hsa-mir-1254-1, hsa-mir-1255a, hsa-mir-1255b-2, hsa-mir-1258, hsa-mir-125a, hsa-mir-1266, hsa-mir-1268b, hsa-mir-1273c, hsa-mir-1273d, hsa-mir-1273f, hsa-mir-1273g, hsa-mir-1273h, hsa-mir-1276, hsa-mir-1277, hsa-mir-1278, hsa-mir-128-1, hsa-mir-1281, hsa-mir-1284, hsa-mir-1285-1,
hsa-mir-1289-2, hsa-mir-129-1, hsa-mir-1290, hsa-mir-1291, hsa-mir-1292, hsa-mir-1293, hsa-mir-1294, hsa-mir-1296, hsa-mir-1302-11, hsa-mir-1302-4, hsa-mir-1303, hsa-mir-1305, hsa-mir-1306, hsa-mir-1322, hsa-mir-1343, hsa-mir-140, hsa-mir-1469, hsa-mir-146a, hsa-mir-147b, hsa-mir-151a, hsa-mir-1537, hsa-mir-1539, hsa-mir-17, hsa-mir-181c, hsa-mir-181d,
hsa-mir-182, hsa-mir-1825, hsa-mir-183, hsa-mir-188, hsa-mir-18a, hsa-mir-1908, hsa-mir-191, hsa-mir-1913, hsa-mir-1914, hsa-mir-1915, hsa-mir-193a, hsa-mir-196a-1, hsa-mir-196a-2, hsa-mir-196b, hsa-mir-198, hsa-mir-19a, hsa-mir-19b-1, hsa-mir-20a, hsa-mir-2110, hsa-mir-2116, hsa-mir-218-2, hsa-mir-22, hsa-mir-2276, hsa-mir-2277, hsa-mir-2278,
hsa-mir-2355, hsa-mir-23c, hsa-mir-25, hsa-mir-26a-2, hsa-mir-28, hsa-mir-2861, hsa-mir-2909, hsa-mir-3064, hsa-mir-30a, hsa-mir-30b, hsa-mir-30c-1, hsa-mir-30c-2, hsa-mir-30d, hsa-mir-30e, hsa-mir-31, hsa-mir-3115, hsa-mir-3116-1, hsa-mir-3120, hsa-mir-3121, hsa-mir-3122, hsa-mir-3125, hsa-mir-3126, hsa-mir-3127, hsa-mir-3128, hsa-mir-3132,
hsa-mir-3135a, hsa-mir-3136, hsa-mir-3137, hsa-mir-3138, hsa-mir-3139, hsa-mir-3140, hsa-mir-3142, hsa-mir-3146, hsa-mir-3150a, hsa-mir-3153, hsa-mir-3155a, hsa-mir-3157, hsa-mir-3163, hsa-mir-3164, hsa-mir-3165, hsa-mir-3170, hsa-mir-3173, hsa-mir-3176, hsa-mir-3177, hsa-mir-3179-1, hsa-mir-3179-4, hsa-mir-3181, hsa-mir-3183, hsa-mir-3193, hsa-mir-3197,
hsa-mir-3199-2, hsa-mir-32, hsa-mir-3200, hsa-mir-320a, hsa-mir-324, hsa-mir-326, hsa-mir-339, hsa-mir-33a, hsa-mir-33b, hsa-mir-340, hsa-mir-345, hsa-mir-3605, hsa-mir-3607, hsa-mir-3611, hsa-mir-3614, hsa-mir-3615, hsa-mir-3618, hsa-mir-362, hsa-mir-3620, hsa-mir-3621, hsa-mir-3651, hsa-mir-3653, hsa-mir-3654, hsa-mir-3657, hsa-mir-3658,
hsa-mir-3659, hsa-mir-365b, hsa-mir-3662, hsa-mir-3666, hsa-mir-3671, hsa-mir-3677, hsa-mir-3679, hsa-mir-3680-1, hsa-mir-3680-2, hsa-mir-3684, hsa-mir-3688-2, hsa-mir-3692, hsa-mir-378a, hsa-mir-378d-2, hsa-mir-378g, hsa-mir-3909, hsa-mir-3912, hsa-mir-3917, hsa-mir-3922, hsa-mir-3926-1, hsa-mir-3935, hsa-mir-3936, hsa-mir-3938, hsa-mir-3939, hsa-mir-3941,
hsa-mir-3942, hsa-mir-3943, hsa-mir-3944, hsa-mir-3960, hsa-mir-3978, hsa-mir-423, hsa-mir-424, hsa-mir-425, hsa-mir-4251, hsa-mir-4257, hsa-mir-4258, hsa-mir-4263, hsa-mir-4281, hsa-mir-4285, hsa-mir-4292, hsa-mir-4296, hsa-mir-4297, hsa-mir-4306, hsa-mir-4308, hsa-mir-4312, hsa-mir-4315-1, hsa-mir-4315-2, hsa-mir-4323, hsa-mir-4326, hsa-mir-4329,
hsa-mir-4422, hsa-mir-4424, hsa-mir-4427, hsa-mir-4434, hsa-mir-4438, hsa-mir-4439, hsa-mir-4444-1, hsa-mir-4448, hsa-mir-4449, hsa-mir-4452, hsa-mir-4453, hsa-mir-4458, hsa-mir-4467, hsa-mir-4469, hsa-mir-4470, hsa-mir-4479, hsa-mir-4480, hsa-mir-4485, hsa-mir-4498, hsa-mir-4499, hsa-mir-449a, hsa-mir-449b, hsa-mir-449c, hsa-mir-4500, hsa-mir-4503,
hsa-mir-4504, hsa-mir-450a-1, hsa-mir-450a-2, hsa-mir-450b, hsa-mir-4511, hsa-mir-4517, hsa-mir-4519, hsa-mir-4523, hsa-mir-4525, hsa-mir-4534, hsa-mir-4633, hsa-mir-4634, hsa-mir-4637, hsa-mir-4639, hsa-mir-4640, hsa-mir-4641, hsa-mir-4642, hsa-mir-4644, hsa-mir-4647, hsa-mir-4651, hsa-mir-4654, hsa-mir-4655, hsa-mir-4657, hsa-mir-4658, hsa-mir-4659a,
hsa-mir-4663, hsa-mir-4665, hsa-mir-4666a, hsa-mir-4667, hsa-mir-4668, hsa-mir-4671, hsa-mir-4672, hsa-mir-4673, hsa-mir-4677, hsa-mir-4680, hsa-mir-4685, hsa-mir-4687, hsa-mir-4691, hsa-mir-4695, hsa-mir-4698, hsa-mir-4700, hsa-mir-4701, hsa-mir-4707, hsa-mir-4720, hsa-mir-4721, hsa-mir-4722, hsa-mir-4723, hsa-mir-4724, hsa-mir-4725, hsa-mir-4727,
hsa-mir-4728, hsa-mir-4729, hsa-mir-4730, hsa-mir-4731, hsa-mir-4733, hsa-mir-4738, hsa-mir-4741, hsa-mir-4742, hsa-mir-4744, hsa-mir-4745, hsa-mir-4747, hsa-mir-4748, hsa-mir-4749, hsa-mir-4751, hsa-mir-4755, hsa-mir-4762, hsa-mir-4764, hsa-mir-4765, hsa-mir-4768, hsa-mir-4771-2, hsa-mir-4774, hsa-mir-4777, hsa-mir-4779, hsa-mir-4781, hsa-mir-4782,
hsa-mir-4784, hsa-mir-4785, hsa-mir-4786, hsa-mir-4797, hsa-mir-4799, hsa-mir-4800, hsa-mir-4803, hsa-mir-4804, hsa-mir-488, hsa-mir-491, hsa-mir-499a, hsa-mir-5000, hsa-mir-5001, hsa-mir-5003, hsa-mir-5006, hsa-mir-5008, hsa-mir-5009, hsa-mir-500a, hsa-mir-500b, hsa-mir-501, hsa-mir-5010, hsa-mir-502, hsa-mir-503, hsa-mir-504, hsa-mir-5047,
hsa-mir-5089, hsa-mir-5090, hsa-mir-5091, hsa-mir-5094, hsa-mir-5095, hsa-mir-5191, hsa-mir-532, hsa-mir-542, hsa-mir-548a-3, hsa-mir-548aa-2, hsa-mir-548ac, hsa-mir-548al, hsa-mir-548am, hsa-mir-548an, hsa-mir-548ao, hsa-mir-548ar, hsa-mir-548at, hsa-mir-548b, hsa-mir-548bb, hsa-mir-548c, hsa-mir-548d-1, hsa-mir-548h-3, hsa-mir-548k, hsa-mir-548p, hsa-mir-550a-1,
hsa-mir-550a-2, hsa-mir-550a-3, hsa-mir-551a, hsa-mir-551b, hsa-mir-554, hsa-mir-555, hsa-mir-556, hsa-mir-5572, hsa-mir-5579, hsa-mir-558, hsa-mir-5581, hsa-mir-5582, hsa-mir-5584, hsa-mir-5585, hsa-mir-5586, hsa-mir-5587, hsa-mir-559, hsa-mir-561, hsa-mir-562, hsa-mir-567, hsa-mir-5682, hsa-mir-5687, hsa-mir-569, hsa-mir-5690, hsa-mir-5695,
hsa-mir-5697, hsa-mir-5706, hsa-mir-575, hsa-mir-576, hsa-mir-577, hsa-mir-578, hsa-mir-579, hsa-mir-580, hsa-mir-583, hsa-mir-585, hsa-mir-586, hsa-mir-589, hsa-mir-590, hsa-mir-591, hsa-mir-592, hsa-mir-593, hsa-mir-600, hsa-mir-601, hsa-mir-605, hsa-mir-607, hsa-mir-6070, hsa-mir-6075, hsa-mir-6079, hsa-mir-609, hsa-mir-611,
hsa-mir-612, hsa-mir-6125, hsa-mir-613, hsa-mir-6132, hsa-mir-6133, hsa-mir-614, hsa-mir-616, hsa-mir-617, hsa-mir-618, hsa-mir-619, hsa-mir-621, hsa-mir-623, hsa-mir-625, hsa-mir-626, hsa-mir-628, hsa-mir-629, hsa-mir-630, hsa-mir-636, hsa-mir-638, hsa-mir-640, hsa-mir-641, hsa-mir-643, hsa-mir-644a, hsa-mir-647, hsa-mir-648,
hsa-mir-6508, hsa-mir-6509, hsa-mir-6511b-1, hsa-mir-6511b-2, hsa-mir-6512, hsa-mir-6513, hsa-mir-6514, hsa-mir-6515, hsa-mir-652, hsa-mir-658, hsa-mir-660, hsa-mir-664b, hsa-mir-671, hsa-mir-6717, hsa-mir-6719, hsa-mir-6726, hsa-mir-6727, hsa-mir-6728, hsa-mir-6730, hsa-mir-6731, hsa-mir-6734, hsa-mir-6737, hsa-mir-6738, hsa-mir-6739, hsa-mir-6740,
hsa-mir-6741, hsa-mir-6742, hsa-mir-6743, hsa-mir-6745, hsa-mir-6746, hsa-mir-6748, hsa-mir-6751, hsa-mir-6752, hsa-mir-6755, hsa-mir-6756, hsa-mir-6759, hsa-mir-676, hsa-mir-6761, hsa-mir-6762, hsa-mir-6764, hsa-mir-6766, hsa-mir-6767, hsa-mir-6768, hsa-mir-6769a, hsa-mir-6772, hsa-mir-6774, hsa-mir-6776, hsa-mir-6777, hsa-mir-6778, hsa-mir-6779,
hsa-mir-6780a, hsa-mir-6782, hsa-mir-6783, hsa-mir-6784, hsa-mir-6786, hsa-mir-6789, hsa-mir-6791, hsa-mir-6792, hsa-mir-6793, hsa-mir-6797, hsa-mir-6799, hsa-mir-6800, hsa-mir-6801, hsa-mir-6802, hsa-mir-6803, hsa-mir-6804, hsa-mir-6805, hsa-mir-6806, hsa-mir-6807, hsa-mir-6810, hsa-mir-6811, hsa-mir-6812, hsa-mir-6814, hsa-mir-6816, hsa-mir-6817,
hsa-mir-6818, hsa-mir-6819, hsa-mir-6820, hsa-mir-6824, hsa-mir-6825, hsa-mir-6827, hsa-mir-6830, hsa-mir-6831, hsa-mir-6832, hsa-mir-6835, hsa-mir-6836, hsa-mir-6837, hsa-mir-6838, hsa-mir-6840, hsa-mir-6841, hsa-mir-6843, hsa-mir-6844, hsa-mir-6847, hsa-mir-6848, hsa-mir-6849, hsa-mir-6850, hsa-mir-6852, hsa-mir-6853, hsa-mir-6854, hsa-mir-6855,
hsa-mir-6857, hsa-mir-6859-1, hsa-mir-6859-3, hsa-mir-6860, hsa-mir-6862-1, hsa-mir-6862-2, hsa-mir-6864, hsa-mir-6865, hsa-mir-6866, hsa-mir-6869, hsa-mir-6874, hsa-mir-6876, hsa-mir-6877, hsa-mir-6879, hsa-mir-6881, hsa-mir-6882, hsa-mir-6888, hsa-mir-6889, hsa-mir-6890, hsa-mir-6892, hsa-mir-6893, hsa-mir-6894, hsa-mir-6895, hsa-mir-7-1, hsa-mir-708,
hsa-mir-7106, hsa-mir-7108, hsa-mir-7109, hsa-mir-7110, hsa-mir-7111, hsa-mir-7113, hsa-mir-7150, hsa-mir-7152, hsa-mir-7156, hsa-mir-7157, hsa-mir-7161, hsa-mir-744, hsa-mir-760, hsa-mir-761, hsa-mir-762, hsa-mir-7641-2, hsa-mir-765, hsa-mir-766, hsa-mir-769, hsa-mir-7704, hsa-mir-7705, hsa-mir-7706, hsa-mir-7843, hsa-mir-7844, hsa-mir-7851,
hsa-mir-7855, hsa-mir-7856, hsa-mir-7974, hsa-mir-7976, hsa-mir-8055, hsa-mir-8057, hsa-mir-8063, hsa-mir-8064, hsa-mir-8066, hsa-mir-8073, hsa-mir-8075, hsa-mir-8086, hsa-mir-877, hsa-mir-887, hsa-mir-9-3, hsa-mir-922, hsa-mir-92a-1, hsa-mir-92b, hsa-mir-93, hsa-mir-933, hsa-mir-937, hsa-mir-939, hsa-mir-940, hsa-mir-941-1, hsa-mir-941-2,
hsa-mir-941-3, hsa-mir-941-4, hsa-mir-941-5, hsa-mir-942, hsa-mir-943, hsa-mir-95, hsa-mir-96, hsa-mir-98, hsa-mir-99b

Transcription factor: ZBTB26 (zinc finger and BTB domain containing 26)
